regulation of cyclin-dependent protein kinase activity (GO:1904029)
Saccharomyces cerevisiae, YeastEnrichr library GO Biological Process 2018

Set type: genes annotated to a Gene Ontology biological process

Genes (21):
BCP1, CLB1, CLB2, CLB3, CLB4, CLB5, CLB6, CLN1, CLN2, CLN3, MIH1, PCL1, PCL10, PCL2, PCL7, PHO80, PTC2, PTC3, SIC1, SWE1, TFB3
